structural constituent of ribosome
Dictyostelium discoideum, Gene Ontology annotations

The action of a molecule that contributes to the structural integrity of the ribosome.

Identifier: GO:0003735
Parent terms: is a structural molecule activity
Aspect: molecular function
Evidence codes: IBA biological aspect of ancestor; IC inferred by curator; IDA direct assay; IEA electronic annotation; ISS sequence or structural similarity

Genes annotated directly (7):
- mrpl14: enables, IC PMID:9560439; IEA; IBA
- rpl19 (S60 ribosomal protein L19): enables, IDA PMID:1744106; IEA; IBA
- rpl27a (S60 ribosomal protein L27a): enables, IEA; IBA; ISS PMID:9836437
- rpl37A (S60 ribosomal protein L37A): enables, IEA; IBA; ISS PMID:9836437
- rps30-1 (40S ribosomal protein S30): enables, IEA; ISS
- rps30-2 (40S ribosomal protein S30): enables, IEA; ISS
- rps6 (40S ribosomal protein S6): enables, IEA; ISS

Genes annotated directly: enables, IEA; IBA (88):
mrps17 DDB_G0275829 rps27 rpl17 DDB_G0273295 mrpl17 rps12 rps14 mrps12 mrps14 DDB_G0292882 DDB_G0279527 rps28 rps17 rps26 DDB_G0283823 rpl34 mrpl22 mrpl33 rpl29 rpl27 rpl10 mrps19 rpl4 rpl21
DDB_G0293090 rpl6 rpl18a DDB_G0274407 rpl3 mrpl11 rpl37 rpl38 rpl39 rpl13a mrpl16 DDB_G0269640 rpl13 DDB_G0274959 DDB_G0289469 mrpl3 DDB_G0290299 rps21 ubqC rpl8 rpl18 mrpl2 rpl23 DDB_G0268114 rps3a
mrpl21 rplp1B mrpl27 DDB_G0275673 DDB_G0283273 DDB_G0283275 mrpl15 rps9 DDB_G0273771 rplP1 DDB_G0279963 DDB_G0269762 rpl23a rps7 rpl14 rpl11 rpl9 DDB_G0290311 rpsA rpl5 rps13 rps4 rpl22 rpl26 rps2
ubqB rpl24 mrps10 rpl12 rps15 rps24 mrps2 DDB_G0283861 rpl22a DDB_G0290147 rps23 DDB_G0281601 mrpl6

Genes annotated directly: enables, IBA (22):
ubqF, ubqG, DDB_G0272140, rps10, ubqD, rpl7, mrps4, rplP0, ubqO, mrps7, DDB_G0281699, ubqA, DDB_G0292286, DDB_G0282441, ubqJ, nedd8l1, rpl30, rps25, nedd8l2, ubqH, ubqN, ubqI

Genes annotated directly: enables, IEA; ISS; IBA (17):
rpl15-1, rpl15-2, rpl31, rpl35, rpl35a, rpl36, rpl36a, rps11, rps15a, rps16, rps18, rps19, rps20, rps29, rps3, rps5, rps8

Genes annotated directly: enables, IEA (12):
- mrps8
- DDB_G0270622 (hypothetical protein)
- rlp24 (ribosomal protein L24-like protein)
- rpl28 (hypothetical protein)
- rpl10a (S60 ribosomal protein L10a)
- DDB_G0280287 (hypothetical protein)
- rpl32 (S60 ribosomal protein L32)
- rplP2 (60S acidic ribosomal protein P2)
- DDB_G0278195 (hypothetical protein)
- spt5 (transcription initiation factor Spt5)
- DDB_G0280799 (hypothetical protein)
- mrpl34 (ribosomal protein L34, mitochondrial)
